# thioredoxin peroxidase activity (GO:0008379)

Organism: Mus musculus
Source: miEAA, GO Annotations indirect mature

microRNAs (16):
mmu-miR-3102-3p, mmu-miR-3090-3p, mmu-miR-665-3p, mmu-miR-5113, mmu-miR-297a-5p, mmu-miR-340-5p, mmu-miR-10a-5p, mmu-miR-1955-5p, mmu-miR-139-5p, mmu-miR-706, mmu-miR-181a-5p, mmu-miR-339-5p, mmu-miR-466i-3p, mmu-miR-875-5p, mmu-miR-10b-5p, mmu-miR-3082-5p
